Pelecanoides magellani: curated Gene Ontology annotations
Source: UniProt-GOA
Evidence codes: ISS sequence or structural similarity

mitochondrial inner membrane (cellular component, GO:0005743)
- MT-CYB (Cytochrome b): located in, ISS
